VRK2
Homo sapiens, Harmonizome dataset KEA Substrates of Kinases

vaccinia related kinase 2. This gene encodes a member of the vaccinia-related kinase (VRK) family of serine/threonine protein kinases. The encoded protein acts as an effector of signaling pathways that regulate apoptosis and tumor cell growth. Variants in this gene have been associated with schizophrenia. Alternative splicing results in multiple transcript variants that differ in their subcellular localization and biological activity. [provided by RefSeq, Jan 2014] (NCBI Entrez Gene Database, 7444)

Link: http://www.ncbi.nlm.nih.gov/gene/7444
Set type: kinase
Association: substrate-kinase associations from low-throughput or high-throughput phosphoproteomics data
Measurement: association by data aggregation

Genes (5):
BANF1, MAP2K7, MAP3K7, MAPK8IP1, TP53
